# ZNF207 (zinc finger protein 207)

Organism: Homo sapiens
Source: ChEA3 tissue library, urinary
Content: genes co-expressed with the factor in samples of this tissue

Co-expressed genes (300):
ZNF451 NAA25 MMS22L SMG1 THADA RP11-288K12.1 ZNF234 SRP72P2 RP11-474L11.5 N4BP2L2 MYSM1 NAPB TAS2R30 RP11-578F21.1 TAS2R13 NHLRC2 ZNF587 GEN1 ZNF587B CLDN20 ZNF283 ARL17B CRLF3 ZNF714 FBXO22
MCM9 KANSL1 C6orf163 TAS2R43 MGA DDX55 NKTR KHDC4 ZNF780B ZNF8 TAS2R31 GK5 UBE3D ANAPC5 SRSF10 HELLS TAS2R15P MTBP DMTF1 HACE1 ZNF121 RP11-75A9.3 PROX2 TMEM161B OMG
RP11-1174L13.2 RP11-673D15.8 NUFIP2 ZFP30 AC002543.2 TAS2R19 MPHOSPH9 KRR1P1 ICE2 MAPKAPK5 RP11-210N13.1 S100PBP ZNF100 PTBP2 SHPRH RBM22P4 CENATAC ZNF621 TAS2R46 UBN2 ZNF546 MTX3 RBM28 DDX52 LINC02210
SCAI PTCD3 TOR1AIP2 RP4-814D15.1 ZNF514 ZNG1A XPO1 RP11-63K6.1 BTBD18 PRP4K NR2C1 ADAT2 ZSCAN23 ZNF264 RP11-420K10.1 ZNF224 POLG2 NPAT CPSF2 GTF2H2 ZNF431 MAK TAS2R50 ZC3H14 RP11-436M15.1
RP11-114M5.1 RIF1 CEP57L1 NEU3 KCNRG TAS2R63P ZNF814 ZNF507 ATAD5 AGO3 CEP97 CEP295 POLR2J3 HSPA8P3 ECT2L DGKE SRMP2 CEP83 ANGEL2 PIAS2 ATP8A2P2 ZNF17 GPATCH2L MON2 ZNF529
SLFNL1 ZNF594 SENP5 BMS1P1 SPICE1 HELZ ZNF37BP ARL17A SLC60A2 PSMD10P1 ARIH1 RP11-178C3.6 MTPAP SREK1 BPTF PANK3 DUTP2 RP11-665C16.1 PTCD2 ZNF549 ZNF776 RP11-477E3.2 DCLRE1C SMYD4 SENP6
ZNF708 NCBP3 TAS2R64P NRDE2 VHL YTHDC2 TAS2R20 GPR22 MATR3 AFG2A RAPGEF6 ETF1P2 RP11-30L15.4 DDX18P5 TUBE1 RP3-522J7.5 HMGB1P14 CTD-2522E6.4 PHF20L1 FANCD2 CTD-2540L5.9 TSSK4 NUP42 MTCYBP32 RBM41
ZNF107 NF1 KNTC1 ZNF230 ZCCHC8 INTS6 ATG12 RAD51B HERC4 LRIG2 GDAP2 RP11-532F6.2 ZNF417 DOP1A AC010240.2 CEP43 RPL7P49 MED17 ZRANB3 OGT RP11-437B10.1 NUP43 DNAJC24 AQR TYW5
MTND4P32 SUV39H2 CTD-2026D20.3 MTRF1 ZNG1F ZFP14 ZNF397 HAUS3 UBE2CP1 ZNF8-ERVK3-1 LRRC37A2 RP11-631M21.7 ANKRD61 EP400P1 ALG10B NRBF2P5 ZNF530 PAPOLG USP45 POLR1A RP11-226E21.4 OTUD3 SMG1P3 MTND1P32 TAS2R4
ZSCAN12 SLC35A3 AC074141.3 SAR1B CCDC150 ZMYND19P1 TEFM ATP6V0A2 TRIM13 HERC2P9 DCAF16 NPIPB4 EXOSC6 ZNF430 FANCM AVL9 ABI2 RP11-95J11.1 LINS1 PSMG4 ZNG1E MPV17L ZFYVE16 RPS6KB1 RSKR
ALG13 MCM8 EXOG SLC10A1 QTRT2 PBRM1 EDRF1 SFT2D2 ZNF195 RC3H1 WDR33 RP1-168P16.3 ZNF461 ZNF557 RP3-408N23.4 ATG14 RP11-801G16.2 ZNF551 ZNF619 ZNF548 ZNF562 RP11-451H23.1 MED28 ZNF891 ALMS1
CACUL1 RP11-144O23.8 ORC2 RP11-473O4.1 CTDSPL2 TUBGCP4 RICTOR DPY19L3 TYRO3P UBAP1L WDR27 CHORDC1 TTF2 CTC-421K24.1 ZMYM2 GPR151 G3BP1 ZNF543 RP11-278C7.2 RPL10AP1 MDM4 RP4-633I8.3 RPL23AP70 RP11-5N19.3 ZNF260
